# ER overload response

Organism: Canis lupus familiaris
Source: Gene Ontology annotations
Aspect: biological process
Evidence codes: IBA biological aspect of ancestor; IEA electronic annotation

The series of molecular signals initiated by the accumulation of normal or misfolded proteins in the endoplasmic reticulum and leading to activation of transcription by NF-kappaB.

Genes annotated directly (4):
- DDIT3 (DNA damage inducible transcript 3): involved in, IBA; IEA
- EIF2AK3 (eukaryotic translation initiation factor 2 alpha kinase 3): involved in, IEA
- SELENOS (selenoprotein S): involved in, IEA
- TMCO1 (transmembrane and coiled-coil domains 1): involved in, IEA

Identifier: GO:0006983
Synonyms: endoplasmic reticulum overload response; EOR; ER-overload response
Parent terms: is a ER-nucleus signaling pathway; is a response to endoplasmic reticulum stress; is a cellular response to biotic stimulus
